Phenotype: increased nervous system dopamine level
Species: Mus musculus
Database: Mouse Genome Informatics, Mammalian Phenotype annotations of single-gene genotypes
Description: elevated concentration of dopamine in the one or more tissues or fluids of the nervous system
Identifier: MP:0020876
Synonyms: elevated nervous system dopamine level
Parent terms: is a increased dopamine level; is a abnormal nervous system dopamine level

Genes whose perturbation gives this phenotype (3):
- Cdnf (cerebral dopamine neurotrophic factor): Cdnf<tm1.1Uhb>/Cdnf<tm1.1Uhb> PMID:31783118
- Miat (myocardial infarction associated transcript (non-protein coding)): Miat<tm1Shna>/Miat<tm1Shna> PMID:27251103
- Gpr88 (G-protein coupled receptor 88): Gpr88<tm1.2Ics>/Gpr88<tm1.2Ics> PMID:26188600
